# Zbed4 (zinc finger, BED type containing 4)

Organism: Mus musculus
Source: DoRothEA, low-confidence levels D and E
Confidence scale: A (highest, curated) to E (lowest, predicted from motifs or co-expression)

Confidence E, positive mode of regulation (802):
A130010J15Rik, Aacs, Aagab, Aamdc, Abce1, Abcf1, Abcf3, Abracl, Actl6a, Adam17, Adm2, Ado, Adprs, Aen, Agpat3, Agpat5, Airim, Ak2, Akirin1, Aldh18a1, Alg11, Alg12, Alg2, Alg3, Amd1,
Amd2, Ammecr1, Ammecr1l, Anapc7, Ankrd52, Ap1b1, Ap1g1, Ap1s3, Ap3d1, Ap3m1, Ap5b1, Apex2, Apmap, Arap2, Arel1, Arf6, Arih2, Armc5, Armc6, Arpc1a, Arpc3, Arpc5l, Arxes1, Arxes2, Asb6,
Atad3a, Atg16l1, Atg4a, Atg4a-ps, Atp13a1, Atp13a2, Atp2a2, Atxn7l3, B3galt6, B3gat3, B4galnt4, Bag5, Bak1, Baz1a, BC016579, Bcar1, Bend3, Bltp2, Bms1, Bop1, Bora, Bri3bp, Brms1, Brpf1, Btbd7,
Bysl, C2cd2l, Ca13, Cad, Cant1, Capn15, Capza1, Capza1b, Carnmt1, Casp2, Casp3, Ccar2, Ccdc134, Ccdc137, Ccdc142, Ccdc97, Ccm2, Ccnf, Ccnj, Cct2, Cct3, Cct5, Cct6a, Cdc6, Cdcp1,
Cdk16, Cdk5r1, Cebpg, Cenpn, Cenpo, Cep170b, Cep85, Cfap157, Chac2, Chd1l, Chd7, Chfr, Chpf2, Chrna10, Chuk, Ciapin1, Ckap4, Clec16a, Cln8, Clptm1l, Cluh, Cmtr2, Cndp2, Cnot11, Coa7,
Coasy, Cog3, Colgalt1, Copb1, Copg1, Coq2, Cramp1, Crkl, Csk, Csnk1g1, Cstf2, Cstf2t, Ctr9, Cyb561, Cyb561d1, Cyp27b1, Cyrib, Dazap1, Dbf4, Dcaf12, Dcaf13, Dcaf7, Dctn5, Ddx23, Ddx41,
Ddx49, Ddx52, Def8, Dennd1c, Dennd2d, Derl1, Derl2, Derl3, Desi1, Dgcr8, Dhdds, Dhx15, Dhx33, Dhx37, Dhx9, Dkc1, Dnaaf2, Dnajb11, Dnajc11, Dnajc16, Dnajc2, Dnajc5, Dnajc9, Dok3, Dolpp1,
Dop1b, Dot1l, Dpagt1, Dph2, Dpp3, Dpp9, Drc2, E2f4, E2f6, Ebna1bp2, Ect2, Edc3, Edem1, Edem3, Eef2kmt, Eftud2, Ehmt1, Ei24, Eif1ad, Eif3b, Eif4e2, Eif4g1, Eif4g2, Eif6, Elk1,
Eloa, Elovl6, Emc1, Emc8, Eml2, Entpd7, Entr1, Eri1, Erlin1, Ero1a, Esrra, Exosc1, Exosc2, Extl3, Eya3, Ezh2, Faf2, Fam120a, Fam98a, Fanca, Farsa, Fasn, Fastkd1, Fastkd3, Fastkd5,
Fbrs, Fbxl19, Fbxl6, Fbxo45, Fbxo46, Fem1a, Fem1al, Fhdc1, Ficd, Fiz1, Fkbp11, Flad1, Foxk2, Frmd8, Ftsj1, Fxyd1, G3bp1, Gale, Galnt10, Gar1, Gart, Gatad2a, Gatc, Gba2, Gcc1,
Gcn1, Gcsam, Gemin7, Gen1, Gfod2, Gga3, Gid8, Glyr1, Gmeb1, Gmfb, Gmppa, Gmppb, Gnl2, Gnl3, Gnl3l, Gnpnat1, Golga3, Gorasp2, Gosr2, Gpatch4, Gpn2, Gpr157, Gpr75, Gramd4, Grb2,
Grwd1, Gskip, Gsn, Gspt1, Gsr, Gtpbp4, H13, Hars1, Hcfc1, Hdac1, Heatr1, Heatr3, Hgs, Hic2, Hivep3, Hmbs, Hmgcr, Hnrnpab, Hnrnpf, Hpdl, Hspa4, Hyal3, Hyou1, Iars1, Iba57,
Ice1, Ikbke, Ikzf1, Il1rap, Ilf3, Ino80, Ints13, Ints7, Ipo4, Ippk, Irak1, Irgq, Isg20l2, Kbtbd8, Kcnj14, Kctd15, Kctd5, Kdm2a, Klf16, Klhl18, Klhl25, Kpna2, Lama1, Lars2, Lbhd1,
Leo1, Letm1, Lig3, Limk2, Lins1, Llph, Lman2, Lmnb1, Lmnb2, Lrp8, Lrrc59, Lrrk1, Lrwd1, Lsg1, Lsm12, Lsm7, LTO1, Ltv1, Lypla1, Lypla2, Macroh2a1, Mafg, Mak16, Manf, Map3k9,
Mapkapk3, Marcksl1, Mark2, Mars1, Mars2, Me2, Med19, Med20, Med8, Mettl1, Mettl2, Mfsd12, Mfsd2a, Mga, Mgat2, Micall1, Mief1, Mims1, Mios, Mis12, Mlec, Mlx, Mlxip, Mmaa, Mocos,
Mon1b, Mpdu1, Mphosph10, Mphosph6, Mprip, Mrpl44, Mrps16, Mrps5, Mrto4, Msto1, Mta2, Mtf1, Mtg1, Mtmr9, Mtor, Mycbp, Myd88, Myo19, Naa15, Nacc1, Nadk, Nanp, Nans, Nars1, Nat10,
Nat9, Nbeal2, Ncbp1, Ncln, Ncoa5, Ndc1, Ndor1, Ndst1, Ndufs4, Nectin1, Nek6, Neto2, Nf2, Nfatc2ip, Nfya, Ngly1, Nip7, Nipa2, Nlk, Nln, Nme1, Nmnat1, Nmt1, Noc2l, Nol10,
Nol11, Nol6, Nol9, Nolc1, Nom1, Nop56, Nop9, Npas2, Nras, Nsd1, Nsd2, Nsf, Nsun2, Nsun5, Nt5dc2, Nudt15, Nudt19, Nudt5, Nufip2, Nup188, Nup205, Nup50, Nup50l, Nup62, Nup88,
Nus1, Opa3, Osbpl3, Ostc, Oxnad1, Oxsr1, P2rx5, Pafah1b2, Paics, Pak1ip1, Pank3, Pcnx3, Pdcd11, Pdcd2, Pdcd6, Pde12, Pdia4, Pdss1, Pdxk, Pebp4, Pex26, Pfas, Pgam5, Pgm3, Phtf1,
Pigw, Pitpnm1, Plagl2, Plekhb2, Plxna1, Pmaip1, Pmm2, Pnpt1, Pogk, Poglut1, Pold1, Polg, Polr1a, Polr1b, Polr1c, Polr2d, Polr3a, Polr3d, Pom121, Pop1, Ppan, Ppat, Ppia, Ppil1, Ppp1ca,
Ppp4c, Ppp6r1, Prelid3b, Prep, Prkdc, Prmt2ip, Prorp, Proser1, Prr14l, Psd4, Psme2, Psme2b, Psme3, Psmg3, Ptbp1, Ptpn2, Ptrh2, Pum3, Pus1, Pus7, Pycr1, Qsox2, Qtrt2, Rab15, Rab22a,
Rab35, Rabif, Ralgapa2, Ranbp6, Rangap1, Raver1, Rbm12, Rbm15, Rbm15b, Rbm47, Rcc1, Rcc2, Rce1, Rell2, Rer1, Rfwd3, Rgs19, Riox1, Riox2, Rpf2, Rpia, Rpl7l1, Rpn2, Rpp38, Rpp40,
Rps6ka4, Rrp1, Rrp12, Rrp1b, Rslcan18, Rtl6, Rundc1, Sack1g, Sbno1, Scamp4, Scap, Sco1, Sco2, Scrib, Sec23b, Sec24a, Sec24c, Sec61a1, Seh1l, Selenoi, Selenon, Selenos, Sema4d, Senp3, Serinc5,
Sft2d1, Sfxn1, Sgpl1, Shq1, Siglecg, Sike1, Sipa1l3, Sirt7, Slc17a9, Slc22a23, Slc25a19, Slc25a22, Slc25a24, Slc25a39, Slc25a44, Slc25a51, Slc26a2, Slc27a4, Slc30a7, Slc31a1, Slc33a1, Slc35a2, Slc35a4, Slc35b1, Slc35b4,
Slc35c1, Slc35e1, Slc35f2, Slc35f6, Slc36a1, Slc38a12, Slc39a9, Slc50a1, Slc52a2, Slc5a6, Slc61a1, Slc7a1, Slc7a11, Smarca4, Smarcc1, Smarcd1, Smg5, Smg7, Smim13, Smyd2, Snrpd1, Snx11, Snx5, Socs7, Son,
Spata2, Sptlc2, Srcap, Srpk1, Srprb, Srrt, Srsf6, Srsf9, Ssr1, Stard7, Stip1, Stk35, Stt3b, Surf4, Surf6, Susd6, Suv39h2, Syk, Syncrip, Syngr2, Syvn1, Szrd1, Tasor2, Tbc1d10b, Tbc1d14,
Tbc1d22b, Tbl2, Tbrg4, Tcf3, Tcof1, Tdg, Tdp1, Tet3, Tfb2m, Tfdp1, Thoc6, Thop1, Tigar, Timeless, Timm8a1, Tlcd3a, Tm9sf1, Tm9sf4, Tmed5, Tmed6, Tmed9, Tmem102, Tmem167, Tmem185b, Tmem201,
Tmem33, Tmem87b, Tmem9b, Tmppe, Tmx2, Tnpo3, Tomm40, Top1, Tor1aip2, Tor1b, Tor4a, Tpd52l2, Trabd, Traf3, Traf7, Trappc10, Trappc14, Trim11, Trim14, Trim25, Trim27, Trim35, Trip13, Trmt6, Trnt1,
Trp53rka, Trp53rkb, Tsacc, Tsen54, Tspan17, Tsr1, Ttc39a, Ttf2, Ttl, Ttll12, Ttpal, Tuba1c, Tubgcp4, Tulp4, Tvp23b, Twnk, Txlna, Txndc17, Txndc5, Txnl4a, Txnrd1, U2af2, Ubap2, Ubash3b, Ube2g2,
Ube2j1, Ube2j2, Ube2k, Ube2o, Ube2z, Ube3c, Ubiad1, Ubqln4, Uck2, Ucp3, Ufsp2, Uggt1, Uhmk1, Umps, Urb1, Urb2, Usb1, Usp31, Usp42, Utp20, Utp25, Utp3, Utp6, Vangl1, Vars1,
Vdac1, Vma21, Vopp1, Vti1a, Wdr12, Wdr3, Wdr36, Wdr4, Wdr43, Wdr46, Wdr5, Wdr55, Wdr77, Wdr82, Wipf2, Wiz, Wrap53, Wsb2, Xpnpep1, Xpo5, Xpo6, Xpot, Ydjc, Ykt6, Yrdc,
Ythdf1, Ythdf2, Zbtb33, Zbtb42, Zc3h18, Zc3h7b, Zdhhc16, Zdhhc18, Zdhhc5, Zfp105, Zfp128, Zfp202, Zfp281, Zfp398, Zfp551, Zfp560, Zfp746, Zfp763, Zfp78, Zfp941, Zfp956, Zfy1, Zfy2, Zgpat, Znrf2,
Zpr1, Zscan22
